Organism: Mus musculus
Source: Enrichr library KOMP2 Mouse Phenotypes 2022
Set type: genes associated with a phenotype
Resource: https://www.mousephenotype.org/

Genes (55):
Aftph Ap4e1 Arhgef1 Atp13a3 Bcl2l11 Cdc20b Cfb Coro1c Cyb561 Dcdc2b Dhx15 Dock6 Eme1 Fam110b Fam163a Fam221a Fbxo43 Gpr183 Gpx7 Ints3 Kctd11 Lmod3 Lpcat2 Luc7l Luc7l3
Mccc2 Morn3 Mtpap Mybbp1a Myh1 Phkg2 Rab3c Rab5a Rad1 Rxfp2 Sack1g Setd6 Sptb Stx2 Svep1 Tbr1 Tfrc Tmem72 Tpgs2 Tppp Txnl1 U2surp Ubac1 Uckl1 Ucp1
Unk Vegfb Wdr53 Ydjc Zswim1

Gene list: Increased Erythrocyte Cell Number (MP:0003131)
